Organism: Homo sapiens
Source: ChEA3 tissue library, colon
Content: genes co-expressed with the factor in samples of this tissue

Co-expressed genes (300):
SAMD15 INTS13 ZNF473 ZNF277 NUP43 ZNF138 THNSL1 TSNAX NUDCD1 FANCB ZKSCAN5 CDK7 WDR76 GFM2 MSANTD4 RGS9BP POLR3F BLM YEATS4 RPAP3 NOC3L NUP58 GFM1 FAM133B SNRNP48
POC5 ORC5 RABEP1 OSGIN2 SFR1 SBNO1 ALKBH8 FANCM LSG1 POT1 CENPU ZNF770 EIF2S1 TRIM37 AGTPBP1 RFC1 KIF3A MNAT1 UTP15 RIOK1 CDCA2 CEBPZ ECT2 TIPIN NUP98
GATC WDHD1 ZNF416 SLF1 DCAF13 NKAPD1 SUZ12 ARL13B ZNF77 CDC7 PLAA NIFK NUP133 PUM3 SUV39H2 KNL1 AQR GEMIN5 PRPF4 ZNF572 CENPQ PLEKHA8 RNF224 HOMER1 RNGTT
PAFAH1B2 NARS2 HEATR1 VMA21 ATAD2 WASHC4 KIAA1143 HNRNPA1L2 MBLAC2 RSL24D1 ZNF670 SEH1L ZMYM1 CENPE CENPI GLMN H1-6 NAA35 VRK1 DENR UBA6 SRXN1 FANCI DDX21 RFC2
BAG5 AGGF1P2 PALB2 FAM220A DDX50 TYW1B ZNF286A CCDC87 OBI1 KIF14 CKAP2 CEP85 CAMSAP1 RARS1 RRP15 GCLC LIN7C GTF3C3 USP1 HAUS6 ATP5MF-PTCD1 CYSRT1 PPP6R3 RPE WDR36
CLSPN ARMC1 TRIM33 RCBTB1 BAG4 UBE3C NEK2 NCAPG2 NDC80 TRMT10C MRPS27 KNSTRN NANP BLOC1S5 PGM2 WDR89 GPATCH11 POLR2B PMS2 ZSCAN32 CGB8 PACC1 CKAP5 IPPK ZNF184
TXLNG TFAM ZNF680 IDE APTX TTK ACTR6 ASPM DLGAP5 CENPF SRP54 SF3A3 NCBP1 THAP5 NCAPD3 MPHOSPH10 TYW1 CCDC138 RPF2 USP37 EXO1 LMBR1 WAPL FAM185A UTP6
ZNF17 CDK5 PPAT PARPBP KIF20B ZUP1 WDCP SMU1 GEMIN2 TPR GSTCD RNF6 NEDD1 ZNF165 AC004381.6 TMX2P1 G3BP1 CHEK1 ASNSD1 RNF20 MAK16 XRN2 RBBP8 LL0XNC01-131B10.2 MSH2
GGTA2P ZNF749 ZNF12 FNDC11 RPP40 CDC45 SMC3 MTREX PCID2 KIF11 TRIM23 FOCAD H2AC25 ZNF510 DDIAS BUB1 CBX3 OTUB2 GTF2F2 RFC3 PIGH POLR1B THAP10 TRMT6 CENPN
SSX2IP BTF3L4P2 TRAPPC6B ZNF146 MRPL30 HACD3 INTS7 TMEM237 SASS6 ZFAND1 PINX1 TBK1 SP4 EXOC5 DNA2 ZRANB3 PLK4 STX6 ZNF271P GRSF1 NUSAP1 RP11-155G14.5 TRMT5 PCNA MCM10
AUNIP HSF2BP RPS6KB1 CNOT7 CPSF3 BRIX1 LRPPRC C4orf46 DCLRE1A NUP160 CEP55 WDR3 MATCAP2 FIRRM TCFL5 DDI2 PRPF40A TOMM70 ZNF815P CASTOR2 CDCA7L CLP1 BRD7 OSBPL8 PORCN
CEP97 TRUB1 IARS1 TNPO3 XKRX MAFA NUP205 SUPT16H ZBTB35 WRN CAMK2N2 ODC1 KIF18A RHOT1 MND1 SMARCAD1 RBAK CTSV TTC21B ADAM17 CDC23 DHX57 NEIL3 ZNF280C C15orf62

Transcription factor: ZNF860 (zinc finger protein 860)
